Gene list: PMC4791243-oncotarget-06-43452-s006.xlsx-Supplementary Table S5-Supplementary Table S5 Differentially Expressed Genes In TP53 Mutant Versus TP53 Wild Type Cell Lines TP53
Species: Homo sapiens
Database: Enrichr library Rummagene transcription factors
Study: PMC4791243
Set type: gene sets mined from supplementary tables of open-access papers
Resource: https://rummagene.com/

Genes (215):
AHNAK2 MSLN DIRAS2 PFKM FXYD6P3 CD6 PRSS2 ARMCX5 RFX4 CLYBL POU2AF1 UGT1A8 CGB8 CAPN8 CHIT1 PLD5 EPHX2 CYP4B1 CGB3 CYB5A TBX5 GPRC5A BCAS1 VSTM4 ZNF267
ANKRD2 TMEM168 PTPRJ CDH23 LHB CGB1 EPHA10 UBE2QL1 HK2 MZB1 TOGARAM2 DPP6 TCERG1L GABBR2 CA6 FUT9 CGB7 ANK1 BLK MYD88 RCSD1 RAPGEF5 PLXDC2 SLC34A2 MAB21L2
ADORA2B FILIP1L STK32B DCX UGT1A7 SFN CGB5 SHISA9 LGR6 CA2 CDH1 IGFL2 INPP5D PRKG1 SLC13A2 CRIP2 CALB1 PDPN CLMP PRSS3 CYBA BDH1 S1PR5 RAI2 KCNG3
RIMS2 FOXF2 LEFTY2 ZNF879 HOXB2 TUSC3 LONRF3 KCNJ5 ZNF836 GGT7 FEZF1 FCGR1BP DPF3 B3GALT5 GRID1 IRF8 OTOP1 SLC16A3 FLI1 DSCAML1 PRSS3P2 MAGEE1 PALMD OLFM4 AQP4
FCGR1A PARVG GPX3 TCEAL7 ERG ADAMTS14 MRGPRF FRMD7 IRX3 STC1 EPHA7 ARHGEF17 LAMB1 HOXB13 PKD2L1 PRSS1 RUNX1T1 KRT4 CYP4F3 RGS8 TBX3 TINAGL1 NECTIN4 SEZ6 MID2
SLC8A3 THRB ATP2B3 B3GNT9 FOXP2 CACNB4 RCAN2 LEFTY1 SBSN BOK SERPINI2 CYTL1 UGT1A9 SLC38A1 UGT1A10 ARMCX2 ADPRHL1 DKK3 MFAP5 ZNF536 ITM2A KCNJ8 RGS6 PAX7 KRT18
FIGNL1 PCDH8 FMOD IGFL3 PXDN MYL2 ARSI RGL3 SHANK2 CACNA1A PLXNA4 PLAU PDLIM2 NKX2-5 PMAIP1 ADCY2 CMKLR2 ZNF469 TKTL2 SFRP1 OTOF ADGRB1 ZNF841 PKP1 TESC
NCAM1 TEK CEND1 TWIST2 PCDH19 CDH3 KCNN2 NCS1 EDN2 FDXR PIK3C2G CDH13 GPIHBP1 PDGFD AHSG NTF3 OTOS EBF2 A2M HRK FXYD6 NID1 ACTG2 PAPSS2 CSF2RB
CTSC NTS CDC42EP1 LRRN1 PAWR IGFL4 ATP6V0D2 SLITRK5 RASSF9 CGB2 KRT5 FN1 KCNJ6 DLGAP2 GRIK1
